Gene set: cartilage element
Species: Danio rerio
Database: FishEnrichr library Phenotype GeneRIF Predicted zscore
Set type: genes predicted for the term from their co-expression with genes already linked to it

Genes (85):
- ajuba (ajuba LIM protein)
- akt2 (AKT serine/threonine kinase 2)
- alcamb (activated leukocyte cell adhesion molecule b)
- amotl2a (angiomotin like 2a)
- and1 (actinodin1)
- arf1 (ARF GTPase 1)
- bms1 (BMS1 ribosome biogenesis factor)
- boc (BOC cell adhesion associated, oncogene regulated)
- cdh2 (cadherin 2, type 1, N-cadherin (neuronal))
- cdon (cell adhesion associated, oncogene regulated)
- cemip2 (cell migration inducing hyaluronidase 2)
- cers2b (ceramide synthase 2b)
- col18a1a (collagen type XVIII alpha 1 chain a)
- col1a1a (collagen, type I, alpha 1a)
- col4a5 (collagen type IV alpha 5 chain)
- col4a6 (collagen, type IV, alpha 6)
- csad (cysteine sulfinic acid decarboxylase)
- cyp26a1 (cytochrome P450 family 26 subfamily A member 1)
- dld (deltaD)
- dlx3b (distal-less homeobox 3b)
- dvl2 (dishevelled segment polarity protein 2)
- elavl1a (ELAV like RNA binding protein 1a)
- epha4a (eph receptor A4a)
- ephb4a (eph receptor B4a)
- ephb4b (eph receptor B4b)
- etv4 (ETS variant transcription factor 4)
- fbl (fibrillarin rRNA 2'-O-methyltransferase)
- fbn3 (fibrillin 3)
- fgf3 (fibroblast growth factor 3)
- fgfr1a (fibroblast growth factor receptor 1a)
- fgfr2 (fibroblast growth factor receptor 2)
- frem1b (Fras1 related extracellular matrix 1b)
- frem3 (Fras1 related extracellular matrix 3)
- fzd2 (frizzled class receptor 2)
- fzd7a (frizzled class receptor 7a)
- fzd7b (frizzled class receptor 7b)
- gfpt1 (glutamine--fructose-6-phosphate transaminase 1)
- gli1 (GLI family zinc finger 1)
- gli2a (GLI family zinc finger 2a)
- gli2b (GLI family zinc finger 2b)
- gpc4 (glypican 4)
- gspt1l (G1 to S phase transition 1, like)
- hmcn2 (hemicentin 2)
- id1 (inhibitor of DNA binding 1, HLH protein)
- igf2bp1 (insulin like growth factor 2 mRNA binding protein 1)
- ism1 (isthmin 1)
- itga8 (integrin subunit alpha 8)
- itgav (integrin subunit alpha V)
- krt8 (keratin 8)
- lama1 (laminin subunit alpha 1)
- lama5 (laminin subunit alpha 5)
- lamb1a (laminin subunit beta 1a)
- lfng (LFNG O-fucosylpeptide 3-beta-N-acetylglucosaminyltransferase)
- myh10 (myosin, heavy chain 10, non-muscle)
- net1 (neuroepithelial cell transforming 1)
- nog1 (noggin 1)
- notch3 (notch receptor 3)
- ntn2 (netrin 2)
- paics (phosphoribosylaminoimidazole carboxylase, phosphoribosylaminoimidazole succinocarboxamide synthetase)
- panx1a (pannexin 1a)
- pard6gb (par-6 family cell polarity regulator gamma b)
- pcdh18b (protocadherin 18b)
- pes1 (pescadillo ribosomal biogenesis factor 1)
- plod1a (procollagen-lysine, 2-oxoglutarate 5-dioxygenase 1a)
- prickle1b (prickle homolog 1b)
- ptch2 (patched 2)
- rab11a (RAB11a, member RAS oncogene family)
- sae1 (SUMO1 activating enzyme subunit 1)
- sec31a (SEC31 homolog A, COPII coat complex component)
- sfrp1a (secreted frizzled-related protein 1a)
- smarca4a (SWI/SNF related BAF chromatin remodeling complex subunit ATPase 4a)
- smo (smoothened, frizzled class receptor)
- smyhc1 (slow myosin heavy chain 1)
- sox9a (SRY-box transcription factor 9a)
- sp9 (sp9 transcription factor)
- tfap2a (transcription factor AP-2 alpha)
- tfap2c (transcription factor AP-2 gamma (activating enhancer binding protein 2 gamma))
- vangl2 (VANGL planar cell polarity protein 2)
- vclb (vinculin b)
- vwa2 (von Willebrand factor A domain containing 2)
- wls (Wnt ligand secretion mediator)
- wnt5b (wingless-type MMTV integration site family, member 5b)
- yap1 (Yes1 associated transcriptional regulator)
- ybx1 (Y box binding protein 1)
- znf503 (zinc finger protein 503)
